'de novo' GMP biosynthetic process
Saccharomyces cerevisiae S288C, Gene Ontology annotations

The chemical reactions and pathways resulting in the formation of guanosine 5'-monophosphate (GMP) through an inosine 5'-monophosphate (IMP) intermediate.

Identifier: GO:0106387
Synonyms: 'de novo' guanosine 5'-monophosphate biosynthetic process
Parent terms: is a GMP biosynthetic process
Aspect: biological process
Evidence codes: RCA reviewed computational analysis

Genes annotated directly: involved in, RCA (10):
GUA1, GUK1, IMD2, IMD3, IMD4, RNR1, RNR2, RNR3, RNR4, YNK1

Complexes and other annotated entities (2):
- Ribonucleoside-diphosphate reductase variant 1: involved in, RCA
- Ribonucleoside-diphosphate reductase variant 2: involved in, RCA
